PMC3930188-813067.f1.pdf-85-MARK2 MARK2
Homo sapiens, Enrichr library Rummagene kinases

Study: PMC3930188
Set type: gene sets mined from supplementary tables of open-access papers
Resource: https://rummagene.com/

Genes (67):
MARK4, MARS2, MARVELD2, MARVELD3, MAS1, MASP1, MASP2, MAST1, MAST2, MAST4, MAT2A, MAT2B, MATK, MATN1, MATN2, MATN3, MATN4, MATR3, MB, MBD2, MBD3, MBD3L1, MBD4, MBD5, MBD6,
MBIP, MBNL3, MBOAT2, MBP, MBTD1, MBTPS2, MC1R, MC2R, MC5R, MCAM, MCAT, MCC, MCCC1, MCCC2, MCEE, MCF2, MCF2L, MCHR1, MCM10, MCM2, MCM3, MCM4, MCM5, MCM7, MCM8,
MCM9, MCOLN1, MCOLN3, MCPH1, MCRS1, MCTP1, MCTS1, MDC1, MDGA2, MDH2, MDM4, MDN1, ME1, ME2, ME3, MEA1, SAXO6
